MP_ABNORMAL_SECONDARY_OVARIAN_FOLLICLE_MORPHOLOGY
Mus musculus, MSigDB 2026.2.Mm, Mammalian Phenotype Ontology

any structural anomaly in a maturing ovarian follicle that has two or more layers of granulosa cells but lacks antra

Exact source: MP:0021106

Members (41):
- Bnc1 (basonuclin zinc finger protein 1)
- Esr2 (estrogen receptor 2 (beta))
- Prop1 (paired like homeodomain factor 1)
- Rec114 (REC114 meiotic recombination protein)
- Inhba (inhibin beta-A)
- Redic1 (regulator of DNA class I crossover intermediates 1)
- Ntrk2 (neurotrophic tyrosine kinase, receptor, type 2)
- Nlrp2 (NLR family, pyrin domain containing 2)
- Hmmr (hyaluronan mediated motility receptor (RHAMM))
- Amh (anti-Mullerian hormone)
- Crybb2 (crystallin, beta B2)
- Fst (follistatin)
- Cpeb3 (cytoplasmic polyadenylation element binding protein 3)
- Vrk1 (vaccinia related kinase 1)
- Tm9sf5 (transmembrane 9 superfamily member 5)
- Prkaa1 (protein kinase, AMP-activated, alpha 1 catalytic subunit)
- Nsmf (NMDA receptor synaptonuclear signaling and neuronal migration factor)
- Rnf111 (ring finger protein 111)
- Kit (Kit proto-oncogene receptor tyrosine kinase)
- Taf4b (TATA-box binding protein associated factor 4b)
- Atr (ataxia telangiectasia and Rad3 related)
- Npc1 (NPC intracellular cholesterol transporter 1)
- Gclm (glutamate-cysteine ligase, modifier subunit)
- Sycp2l (synaptonemal complex protein 2-like)
- Tbpl2 (TATA box binding protein like 2)
- Grem2 (gremlin 2, DAN family BMP antagonist)
- Pabpc1l (poly(A) binding protein, cytoplasmic 1-like)
- Bmi1 (Bmi1 proto-oncogene, polycomb ring finger)
- Fhl2 (four and a half LIM domains 2)
- Ahr (aryl-hydrocarbon receptor)
- Lep (leptin)
- Sh2b1 (SH2B adaptor protein 1)
- Eef2k (eukaryotic elongation factor-2 kinase)
- Tnfaip3 (tumor necrosis factor, alpha-induced protein 3)
- Nobox (NOBOX oogenesis homeobox)
- Smad3 (SMAD family member 3)
- Tmco1 (transmembrane and coiled-coil domains 1)
- Gpr149 (G protein-coupled receptor 149)
- Foxl2 (forkhead box L2)
- Gmnc (geminin coiled-coil domain containing)
- Hsf2bp (heat shock transcription factor 2 binding protein)
